Organism: Homo sapiens
Source: miEAA, NPInter mature

microRNAs (98):
hsa-miR-802, hsa-miR-3120-3p, hsa-miR-4325, hsa-miR-126-3p, hsa-miR-659-3p, hsa-miR-132-3p, hsa-miR-142-3p, hsa-miR-152-3p, hsa-miR-614, hsa-miR-3143, hsa-miR-610, hsa-miR-182-3p, hsa-miR-335-3p, hsa-miR-574-3p, hsa-miR-579-3p, hsa-miR-200a-3p, hsa-miR-516b-3p, hsa-miR-301a-3p, hsa-miR-543, hsa-miR-212-5p, hsa-miR-22-3p, hsa-miR-3193, hsa-miR-29a-3p, hsa-miR-138-1-3p, hsa-miR-330-3p,
hsa-miR-2052, hsa-miR-301b-3p, hsa-miR-5590-3p, hsa-miR-4295, hsa-miR-29c-3p, hsa-miR-3190-5p, hsa-miR-759, hsa-miR-216a-3p, hsa-miR-590-3p, hsa-miR-382-3p, hsa-miR-1299, hsa-miR-603, hsa-miR-214-3p, hsa-miR-181c-3p, hsa-miR-3163, hsa-miR-129-2-3p, hsa-miR-34a-3p, hsa-miR-29b-2-5p, hsa-miR-19a-3p, hsa-miR-769-3p, hsa-miR-516a-3p, hsa-miR-191-3p, hsa-miR-299-3p, hsa-miR-1233-3p, hsa-miR-382-5p,
hsa-miR-4289, hsa-miR-891b, hsa-miR-338-3p, hsa-miR-766-3p, hsa-miR-1271-3p, hsa-miR-218-2-3p, hsa-miR-561-3p, hsa-miR-637, hsa-miR-7153-5p, hsa-miR-3065-3p, hsa-miR-767-3p, hsa-miR-139-3p, hsa-miR-548c-3p, hsa-miR-452-3p, hsa-miR-19b-1-5p, hsa-miR-595, hsa-miR-2115-3p, hsa-miR-146a-3p, hsa-miR-371a-3p, hsa-miR-9-3p, hsa-miR-454-3p, hsa-miR-552-3p, hsa-miR-1206, hsa-miR-130a-3p, hsa-miR-495-3p,
hsa-miR-21-3p, hsa-miR-3167, hsa-miR-548g-3p, hsa-miR-374b-3p, hsa-miR-1224-3p, hsa-miR-7-2-3p, hsa-miR-130b-3p, hsa-miR-4302, hsa-miR-1301-3p, hsa-miR-410-3p, hsa-miR-3666, hsa-miR-96-5p, hsa-miR-648, hsa-miR-4282, hsa-miR-2114-3p, hsa-miR-370-3p, hsa-miR-515-3p, hsa-miR-3161, hsa-miR-432-3p, hsa-miR-518c-3p, hsa-miR-4280, hsa-miR-493-3p, hsa-miR-122-3p

microRNA set: PHF20L1
